Relations of Homo sapiens SLC27A3 in curated interaction databases, through Pathway Commons

SLC27A3 interacts with ACP3 (BioGRID) [PMID 28675297]; ADAM33 (IntAct/BioGRID) [PMID 28514442, 33961781]; AQP3 (BioGRID) [PMID 33961781]; ASB14 (BioGRID) [PMID 33961781]; ASIC1 (IntAct/BioGRID) [PMID 28514442, 33961781]; ATP5F1B (IntAct/BioGRID) [PMID 28514442, 33961781]; ATP5F1D (IntAct/BioGRID) [PMID 28514442]; ATP5PB (BioGRID) [PMID 33961781]; BAG3 (IntAct/BioGRID) [PMID 28514442]; C3orf52 (BioGRID) [PMID 33961781]; CCDC107 (BioGRID) [PMID 33961781]; CCNF (BioGRID) [PMID 36114006]; CFTR (IntAct) [PMID 26618866]; CHRND (IntAct/BioGRID) [PMID 28514442, 33961781]; CIB2 (BioGRID) [PMID 33961781]; CLRN2 (BioGRID) [PMID 33961781]; CUL3 (BioGRID) [PMID 35563538]; CYP26B1 (BioGRID) [PMID 33961781]; DERL1 (BioGRID) [PMID 34079125]; DNAH12 (BioGRID) [PMID 33961781]; ENTREP1 (BioGRID) [PMID 26186194]; ENTREP3 (IntAct/BioGRID) [PMID 28514442]; ERBB2 (IntAct/BioGRID) [PMID 35384245]; ERLEC1 (IntAct/BioGRID) [PMID 22119785]; ESR2 (BioGRID) [PMID 29509190].
SLC27A3 interacts with EVA1B (BioGRID) [PMID 33961781]; EVA1C (BioGRID) [PMID 33961781]; FLT4 (IntAct/BioGRID) [PMID 35384245]; GPR182 (BioGRID) [PMID 33961781]; GPR45 (BioGRID) [PMID 33961781]; GRIN2A (BioGRID) [PMID 33961781]; HLA-DMB (BioGRID) [PMID 33961781]; HSPA1A (BioGRID) [PMID 28514442]; HSPA1B (BioGRID) [PMID 28514442]; HSPA4 (IntAct/BioGRID) [PMID 28514442]; HSPA7 (BioGRID) [PMID 28514442]; HSPA8 (IntAct/BioGRID) [PMID 28514442]; KCNA2 (BioGRID) [PMID 33961781]; KCNK16 (BioGRID) [PMID 33961781]; KCNMB3 (BioGRID) [PMID 33961781]; KIR2DS2 (BioGRID) [PMID 26186194]; KIR3DL2 (IntAct/BioGRID) [PMID 28514442, 33961781]; LHFPL1 (BioGRID) [PMID 33961781]; LIMD1 (IntAct/BioGRID) [PMID 28514442, 33961781]; LMBR1L (BioGRID) [PMID 31073040]; LRFN4 (IntAct/BioGRID) [PMID 28514442]; LRTM2 (BioGRID) [PMID 33961781]; MARCHF4 (BioGRID) [PMID 32614325]; MCOLN3 (BioGRID) [PMID 26186194]; MFSD4A (BioGRID) [PMID 33961781].
SLC27A3 interacts with MT-ATP8 (IntAct/BioGRID) [PMID 28514442]; NKAIN1 (BioGRID) [PMID 33961781]; OR1D4 (BioGRID) [PMID 33961781]; PCDH10 (BioGRID) [PMID 33961781]; PCDHB3 (BioGRID) [PMID 33961781]; PCDHGB5 (BioGRID) [PMID 33961781]; PIGH (BioGRID) [PMID 33961781]; PLEKHA4 (BioGRID) [PMID 31091453]; PTH1R (BioGRID) [PMID 26186194]; RCCD1 (IntAct/BioGRID) [PMID 28514442]; RNF185 (BioGRID) [PMID 32614325]; RNF2 (BioGRID) [PMID 24457600]; SCAP (BioGRID) [PMID 33961781]; SIDT2 (BioGRID) [PMID 33961781]; SLC12A8 (BioGRID) [PMID 33961781]; SMIM22 (IntAct) [PMID 29765154]; SPINT2 (IntAct/BioGRID) [PMID 26186194, 28514442, 33961781]; SSTR1 (BioGRID) [PMID 33961781]; STUB1 (IntAct/BioGRID) [PMID 28514442]; SYVN1 (BioGRID) [PMID 32614325]; TBXA2R (BioGRID) [PMID 33961781]; TGFA (BioGRID) [PMID 33961781]; TGOLN2 (BioGRID) [PMID 35696571]; TLCD3A (BioGRID) [PMID 33961781]; TMEM150A (BioGRID) [PMID 33961781].
SLC27A3 interacts with TMEM268 (BioGRID) [PMID 33961781]; TMEM9 (BioGRID) [PMID 33961781]; TMPRSS3 (IntAct/BioGRID) [PMID 28514442]; TRIM67 (BioGRID) [PMID 36215168]; TSPAN17 (BioGRID) [PMID 33961781]; TTYH1 (BioGRID) [PMID 33961781]; VSIG4 (BioGRID) [PMID 33961781]; WEE2-AS1 (BioGRID) [PMID 36168628]; XKR6 (BioGRID) [PMID 33961781]; ZDHHC12 (BioGRID) [PMID 33961781]; ZNRF4 (IntAct/BioGRID) [PMID 28514442, 32614325, 33961781].